Compound: ETHACRIDINE
Species: Homo sapiens
Database: Probes & Drugs

Targets (19):
- ABCB11 (ATP binding cassette subfamily B member 11): biochemical pActivity 4.36
- ACHE (acetylcholinesterase (Yt blood group)): biochemical pActivity 6.31
- ALDH1A1 (aldehyde dehydrogenase 1 family member A1): biochemical pActivity 4.85
- BLM (BLM RecQ like helicase): biochemical pActivity 5.05
- CASP1 (caspase 1): biochemical pActivity 4.6
- CASP7 (caspase 7): biochemical pActivity 4.6
- ERVW-4 (endogenous retrovirus group W member 4): biochemical pActivity 4.7
- FBXO3 (F-box protein 3): biochemical pActivity 5.2
- HPGD (15-hydroxyprostaglandin dehydrogenase): biochemical pActivity 4.6
- HSD17B10 (hydroxysteroid 17-beta dehydrogenase 10): biochemical pActivity 4.6
- KDM4E (lysine demethylase 4E): biochemical pActivity 4.7
- KMT2A (lysine methyltransferase 2A): biochemical pActivity 4.5
- LMNA (lamin A/C): biochemical pActivity 8.74
- MAPK1 (mitogen-activated protein kinase 1): biochemical pActivity 4.5
- MAPT (microtubule associated protein tau): biochemical pActivity 5.15
- MEN1 (menin 1): biochemical pActivity 4.5
- RORC (RAR related orphan receptor C): biochemical pActivity 4.85
- TERT (telomerase reverse transcriptase): biochemical pActivity 5.09
- THRB (thyroid hormone receptor beta): biochemical pActivity 4.3
